ataxia - intellectual disability - oculomotor apraxia - cerebellar cysts syndrome
Homo sapiens, GenCC gene-disease validity submissions

Identifier: MONDO:0014419

Genes (1):
- LAMA1 (laminin subunit alpha 1): strong (autosomal recessive, Labcorp Genetics (formerly Invitae)) PMID:25105227 PMID:26932191; supportive (autosomal recessive, Orphanet) PMID:25105227; definitive (autosomal recessive, G2P) PMID:21937992 PMID:25105227; strong (autosomal recessive, PanelApp Australia) PMID:25105227
